Organism: Homo sapiens
Source: miEAA, miRPathDB Reactome mature

microRNAs (22):
hsa-miR-1178-3p, hsa-miR-519c-5p, hsa-miR-382-3p, hsa-miR-4777-5p, hsa-miR-193b-3p, hsa-miR-892b, hsa-miR-518e-5p, hsa-miR-519a-5p, hsa-miR-4639-5p, hsa-miR-193a-3p, hsa-miR-378a-3p, hsa-miR-519b-5p, hsa-miR-518f-5p, hsa-miR-522-5p, hsa-miR-152-3p, hsa-miR-523-5p, hsa-miR-495-3p, hsa-miR-1261, hsa-miR-520c-5p, hsa-miR-586, hsa-miR-34c-5p, hsa-miR-518d-5p

microRNA set: Metabolism of nitric oxide: eNOS activation and regulation
